GNB5
Homo sapiens, Harmonizome dataset Pathway Commons Protein-Protein Interactions

guanine nucleotide binding protein (G protein), beta 5. Heterotrimeric guanine nucleotide-binding proteins (G proteins), which integrate signals between receptors and effector proteins, are composed of an alpha, a beta, and a gamma subunit. These subunits are encoded by families of related genes. This gene encodes a beta subunit. Beta subunits are important regulators of alpha subunits, as well as of certain signal transduction receptors and effectors. Alternatively spliced transcript variants encoding different isoforms exist. [provided by RefSeq, Jul 2008] (NCBI Entrez Gene Database, 10681)

Link: http://www.ncbi.nlm.nih.gov/gene/10681
Set type: interacting protein
Association: protein-protein associations from low-throughput or high-throughput protein-protein interaction data
Measurement: association by data aggregation

Genes (161):
AARSD1, ABI1, ABI2, ADRA2A, ADRA2C, AKT1, AKT2, AKT3, ANXA7, APP, BAIAP2, BCR, BNIP3L, BRK1, BTK, CACNA1C, CACNA1D, CACNA2D2, CACNB2, CACNB3, CCT5, CD247, CD28, CD3G, CD80,
CD86, CDKN1A, CEP43, CNTRL, CPSF6, CSNK2B, CUX1, CYFIP2, DNAJC7, E2F2, EIF3J, ELAVL1, FCGR1A, FCGR2A, FCGR3A, FGF1, FGF10, FGF16, FGF17, FGF18, FGF19, FGF2, FGF20, FGF22, FGF23,
FGF3, FGF4, FGF5, FGF6, FGF7, FGF8, FGF9, FGFR1, FGFR1OP2, FGFR2, FGFR3, FGFR4, FYN, GAB1, GAB2, GNAT1, GNAT2, GNG13, GNG2, GNG3, GNG4, GNG5, GNG7, GNGT1, GRAP2,
GRB2, GRK2, GRK3, GRK5, GRK6, IGHG1, IGHG2, IGHG3, IGHG4, IGKC, IGKV1-5, IGKV4-1, IGLC1, IGLC2, IGLC3, IGLC6, ITK, ITPR1, ITPR2, ITPR3, KL, KLB, LAT, LAT2, LCK,
LCP2, LRRFIP1, MCM2, MLF1, MLF2, MTOR, MVD, MYO18A, NCKAP1, NR6A1, NUDC, OLFM2, OPN1LW, OPN1MW, OPN1SW, OPN3, OPN5, PDCL, PDE6A, PDE6B, PDE6C, PDE6G, PDE6H, PDPK1, PFDN2,
PFDN5, PLCB2, PLCG1, PLCG2, PRKACA, PRKCA, PRKCQ, PSD, PSMD2, PSMD4, RAC1, RGR, RGS11, RGS6, RGS7, RGS7BP, RGS9, RHO, RHOA, RPA1, RRH, SHC1, SOS1, STIP1, SYK,
TEC, TRIM24, TSC22D1, TXK, VAV1, VAV2, VAV3, WASF1, WASF2, WASF3, ZMYM2
